Gene list: long-term synaptic potentiation
Species: Homo sapiens
Database: Harmonizome dataset GO Biological Process Annotations 2015
Description: A process that modulates synaptic plasticity such that synapses are changed resulting in the increase in the rate, or frequency of synaptic transmission at the synapse. (Gene Ontology, GO_0060291)
Link: http://amigo.geneontology.org/amigo/term/GO:0060291
Set type: biological process

Genes (32):
PRKCZ, PTEN, NTRK2, ITPR3, TNR, GFAP, DBI, BRAF, SHANK2, MECP2, SLC24A2, SNAP25, VAMP2, DRD1, CRHR1, EGR1, CRH, GIP, HTR6, S100B, NPTN, LRRTM1, SERPINE2, PTK2B, NR2E1,
STX4, LRRTM2, RGS14, STX3, SNCA, SNAP47, PLK2
